Organism: Homo sapiens
Source: Harmonizome dataset DisGeNET Gene-Disease Associations
Set type: disease
Association: gene-disease associations curated from genetic association studies
Measurement: genetic association by data aggregation from genome-wide association and other genetic association studies

Genes (19):
- AFP (alpha fetoprotein)
- ARSL (arylsulfatase L)
- BGLAP (bone gamma-carboxyglutamate protein)
- CFTR (CF transmembrane conductance regulator)
- COX8A (cytochrome c oxidase subunit 8A)
- CYP2C9 (cytochrome P450 family 2 subfamily C member 9)
- F10 (coagulation factor X)
- F11 (coagulation factor XI)
- F2 (coagulation factor II, thrombin)
- F7 (coagulation factor VII)
- F8 (coagulation factor VIII)
- GGCX (gamma-glutamyl carboxylase)
- GLA (galactosidase alpha)
- LHPP (phospholysine phosphohistidine inorganic pyrophosphate phosphatase)
- LMAN1 (lectin, mannose binding 1)
- MCFD2 (multiple coagulation factor deficiency 2, ER cargo receptor complex subunit)
- MGP (matrix Gla protein)
- PC (pyruvate carboxylase)
- VKORC1 (vitamin K epoxide reductase complex subunit 1)

Gene list: Vitamin K Deficiency
Link: https://www.disgenet.org/browser/0/1/0/C0042880
